regulation of mRNA processing
Arabidopsis thaliana, Gene Ontology annotations

Any process that modulates the frequency, rate or extent of mRNA processing, those processes involved in the conversion of a primary mRNA transcript into a mature mRNA prior to its translation into polypeptide.

Identifier: GO:0050684
Parent terms: is a regulation of mRNA metabolic process
Regulates: regulates mRNA processing
Child terms with annotated genes: regulation of mRNA 3'-end processing (3); regulation of mRNA splicing, via spliceosome (42); positive regulation of mRNA processing (2)
Aspect: biological process
Evidence codes: IBA biological aspect of ancestor

Genes annotated directly: involved in, IBA (4):
- AT2G17530 (Protein kinase superfamily protein)
- AT3G44850 (Protein kinase superfamily protein)
- AT4G35500 (Protein kinase superfamily protein)
- SRPK4 (ser/arg-rich protein kinase 4)

Further genes annotated to more specific terms (44):
- AT1G60200 (splicing factor PWI domain-containing protein / RNA recognition motif (RRM)-containing protein)
- SR34 (RNA-binding (RRM/RBD/RNP motifs) family protein)
- AT3G08620 (RNA-binding KH domain-containing protein)
- PTB2 (polypyrimidine tract-binding protein 2)
- SIC (hydroxyproline-rich glycoprotein family protein)
- SCL30 (SC35-like splicing factor 30)
- SR30 (SERINE-ARGININE PROTEIN 30)
- FIP37 (FKBP12 interacting protein 37)
- AT5G05720 (RNA-binding (RRM/RBD/RNP motifs) family protein)
- RS31 (RNA-binding (RRM/RBD/RNP motifs) family protein)
- SR45 (arginine/serine-rich 45)
- AT5G56140 (RNA-binding KH domain-containing protein)
- AT4G11970 (YTH family protein)
- AT2G27280 (coiled-coil protein (DUF2040))
- SCL28 (SC35-like splicing factor 28)
- RSZ22a (RNA recognition motif and CCHC-type zinc finger domains containing protein)
- AT4G26480 (RNA-binding KH domain-containing protein)
- AT4G21660 (proline-rich spliceosome-associated (PSP) family protein)
- AtRZ-1b (RNA-binding (RRM/RBD/RNP motifs) family protein with retrovirus zinc finger-like domain-containing protein)
- SCL30A (SC35-like splicing factor 30A)
- RSZ22 (serine/arginine-rich 22)
- SC35 (serine/arginine-rich splicing factor-like protein, putative)
- PCFS4 (PCF11P-similar protein 4)
- GRP20 (glycine-rich protein 20)
- PTB1 (polypyrimidine tract-binding protein 1)
- AT3G09160 (RNA-binding (RRM/RBD/RNP motifs) family protein)
- AT2G27285 (nuclear speckle splicing regulatory-like protein (DUF2040))
- RSZ21 (RS-containing zinc finger protein 21)
- RS41 (RNA-binding (RRM/RBD/RNP motifs) family protein)
- SE (C2H2 zinc-finger protein SERRATE (SE))
- SR34b (RNA-binding (RRM/RBD/RNP motifs) family protein)
- CPSF30 (cleavage and polyadenylation specificity factor 30)
- AT1G55928 (nuclear speckle splicing regulatory-like protein (DUF2040))
- AT5G40490 (RNA-binding (RRM/RBD/RNP motifs) family protein)
- SR34a (SER/ARG-rich protein 34A)
- RS31a (RNA-binding (RRM/RBD/RNP motifs) family protein)
- RS2Z32 (RNA-binding (RRM/RBD/RNP motifs) family protein with retrovirus zinc finger-like domain-containing protein)
- RS2Z33 (arginine/serine-rich zinc knuckle-containing protein 33)
- AT2G38610 (RNA-binding KH domain-containing protein)
- AT1G09660 (RNA-binding KH domain-containing protein)
- RS40 (arginine/serine-rich splicing factor 35)
- AtRZ-1c (RNA-binding (RRM/RBD/RNP motifs) family protein with retrovirus zinc finger-like domain-containing protein)
- AT5G05430 (RNA-binding protein)
- SCL33 (SC35-like splicing factor 33)
